Gene list: hydroxyprolinuria
Species: Homo sapiens
Database: Harmonizome dataset HPO Gene-Disease Associations
Description: An increased concentration of 4-hydroxy-L-proline the urine. (Human Phenotype Ontology, HP_0003080)
Link: http://compbio.charite.de/hpoweb/showterm?id=HP:0003080
Set type: phenotype
Association: gene-phenotype associations by mapping disease genes to disease phenotypes
Measurement: association by data aggregation

Genes (9):
PRODH, SLC6A20, TNFRSF11B, SLC6A19, PLOD2, TNFRSF11A, ALDH4A1, SQSTM1, SLC36A2
